Organism: Macaca mulatta
Source: Gene Ontology annotations
Aspect: biological process
Evidence codes: IBA biological aspect of ancestor

Genes annotated directly (1):
- KASH5 (KASH domain containing 5): involved in, IBA

Further genes annotated to more specific terms (5):
FBXO47, TERB2, MAJIN, SUN1, TERB1

GO term: chromosome localization to nuclear envelope involved in homologous chromosome segregation
The directed movement of a chromosome to the nuclear envelope that contributes to homologous chromosome segregation and precedes synapsis.
Identifier: GO:0090220
Synonyms: chromosome localisation to nuclear envelope involved in homologous chromosome segregation
Parent terms: is a chromosome localization; part of homologous chromosome segregation
Child terms with annotated genes: meiotic telomere clustering (5)
